Organism: Homo sapiens
Source: Gene Ontology annotations
Aspect: biological process
Evidence codes: IDA direct assay

Genes annotated directly (1):
- SLC1A1 (solute carrier family 1 member 1): involved in, IDA PMID:21123949

Further genes annotated to more specific terms (2):
SLC1A2 MFSD12

GO term: L-cysteine transport
The directed movement of L-cysteine into, out of or within a cell, or between cells, by means of some agent such as a transporter or pore.
Identifier: GO:0042883
Parent terms: is a sulfur amino acid transport; is a neutral amino acid transport; is a L-amino acid transport
Child terms with annotated genes: L-cysteine transmembrane transport (3)
